Transcription factor: GSX1 (GS homeobox 1)
Species: Homo sapiens
Database: ChEA3 tissue library, skin
Content: genes co-expressed with the factor in samples of this tissue

Co-expressed genes (300):
EFCC1 NCAN KLHDC8A LY6H CNTFR EN2 DPYSL5 PCDH19 RP11-216N14.5 ST8SIA2 POU3F2 SOX1 CRB2 APC2 SOX3 POU3F4 GBX2 PRTG TMEM151B NKAIN4 CELF3 SMOC1 CTNND2 SEMA5B CNPY1
CPNE4 RFX4 IGDCC3 ILDR2 TTYH1 PAX5 NES NEUROG2 LRRTM3 SCRT1 TAAR3P HNRNPUP1 SOX11 LRRC55 TUBA1A KCNC1 POU3F3 CACNG4 LRRC4B BASP1P1 SPSB4 PAX7 DTX4 ST6GALNAC5 PLCH1
PIP5K1B BTBD17 IGFBPL1 NXPH1 PEG10 DPYSL4 RGMA PCDH15 DCC ASCL1 PTPRZ1 TOX3 MARCKSL1 SOX21 PCDH8 PREX1 ADGRA1 KCNH8 TRAPPC13P1 EPCIP GREB1 MACROH2A2 RP11-96L14.8 COL2A1 DUX4L45
CCDC177 RP1-161N10.1 TMEM121B BRSK2 CTXN1 WSCD1 RHBDL3 TMEM200C VSX2 CKB CTC-398G3.6 SHD GRIN2B SEPTIN3 CRMP1 KCNQ2 MSI1 PTPRD APLP1 TAGLN3 MTTP CNN2P2 MMD2 GREB1L LGI2
RP11-364B14.3 TSPAN11 SORBS2 STMN3 BSN PNMA2 PTPRN2 FOXD4L4 FIGNL2 CACNG7 AC243790.1 ADGRF5P2 FXYD6 MEX3A GXYLT1P3 AC090774.2 SHISA7 EFNA2 ZNF48 DPF1 PTN TUBB2B TSPAN18 FOXP4 CDH20
ZNF423 MAPK10 SRGAP3 GAP43 GALP MED15P8 RP11-341A11.3 DCAF12L2 FGFBP3 OR5AK4P KIF1B KCNK10 RP11-1221G12.2 TRIM49B GRM3 ZSCAN1 NKAIN1 RNASEH1P1 SIPA1L2 NXPH2 DUX4L52 HMGN2P6 KLHL14 CBLN2 FOXO3B
NR5A1 ABAT TEX14BP HMGN2P3 OR11M1P TUBA5P SALL2 SLC15A5 MLC1 LYPD1 OR5AK2 GLDCP1 ZIC1 CICP24 CNIH2 CICP8 PTBP1P USP17L10 OR4A13P SBK3 RPRML MARK2P14 RP11-8L8.1 MTCO1P30 CLUHP5
RTP1 RP11-361M10.3 HBBP1 LPL TRPC6P1 BHLHE23 MMP26 KLF2P3 TNP2 OR2A12 CICP17 ASB10 RP5-1025A1.2 RP11-386M24.5 RP11-232A1.2 AC016696.1 CTD-2358C21.2 TSPY1 PROP1 RP4-630C24.1 TSPY13P RP5-1014O16.1 COX6B1P2 UBQLN1P1 RP5-1014O16.9
RP11-627K11.5 CTA-369K23.1 WFDC9 IGHD3-16 RP11-294C11.7 RP11-81A1.8 RP11-1379J22.7 IGHV1OR16-1 RP11-88L20.1 CLUHP1 MEP1AP4 ENPP7P9 RBMY2XP OR8I1P RP11-598O8.1 ARAFP1 RP11-529A4.12 SPAG11A RP11-688D15.2 OPN1LW MTCO1P52 RPS12P10 AC005626.3 C7orf33 RP11-399L7.3
SAGE4P IRF5P1 RP11-632K21.6 CTC-369M3.1 RP11-775E10.1 MTCO2P32 RP11-131M6.3 FKBP4P8 VENTXP7 FOXI2 AP005242.1 REG3A SNAI1P1 OR10D5P RP11-393N21.1 RP11-747H12.1 CAPNS1P1 SLC25A20P1 AC079325.6 OR5G1P REG1A RP1-13D10.2 OR5J1P TSPY11P SIGLECL1
AC026369.1 RPS29P26 IL31 PABPC1P8 RP11-597A11.3 FEM1AP4 CELA1 MRPS16P2 CEACAM20 ZNF847P TRPC7 AP000889.1 RP11-203M5.6 RP1-202I21.3 GPR139 CACNG3 FGF21 TBATA AC017028.1 OR2T7 SIGLEC28P RP11-548K12.5 RPL6P5 ATP5F1AP4 RP11-438O11.1
RP11-432M8.5 MTND4P2 OR5B2 CD177P1 OR1P1 TRIM53CP OR2M5 WASF1P1 CTC-422A18.1 GRPEL2P3 GP9 RP11-14I2.2 OR8K2P PHB1P20 PGBD4P1 OR13A1 AF146191.8 CRIPTOP5 USP17L11 LL22NC03-23C6.15 MDK YBX1P5 ABHD17AP8 LL22NC03-84E4.13 SRMP1
